Organism: Homo sapiens
Source: Harmonizome dataset NURSA Protein Complexes
Set type: protein complex
Association: protein-protein complex associations by identification of protein in complex recovered using IP-MS
Measurement: protein complex by immuno-precipitation followed by mass spectrometry

Genes (308):
FASN TUBB6 RPLP0 TUBA4A LARS1 PHF10 POLR1C GIGYF2 WIZ SNW1 MED4 NFYA EMSY TRIP4 RACGAP1 DNAJA1 BEND5 MED15 RCOR3 RPS5 MAP4 HNRNPK NFRKB HSPA6 SNRPD1
GATAD2B HSP90AA1 NR2C2 SAMD1 MED24 SMARCA5 TAF6 OBSCN CHD8 CHD4 CLIP1 SMC3 RFC1 SMARCA4 TSPYL1 ASCC2 RCOR2 MAP3K3 DSP PUF60 G3BP1 SMC1A H2BC17 MYH9 MED28
MINDY4 NPM1 CLASP2 PYCR2 G3BP2 ATRX RUVBL1 MED1 CCDC178 SMARCC1 NELFB KLF9 GATAD2A NELFA ACTG1 DDX5 TMPO TRIM28 NPAT HCFC1 HDAC1 PRRC2C SMC2 PTBP1 CNOT1
POLDIP3 MED25 MCM6 RSBN1L RPS8 HNRNPA2B1 HILPDA DDX17 KARS1 MCCC2 CTBP1 H1-7 TULP1 POLR1F NUCLEOLIN ANXA1 RPS13 RPL7 HSPA1L TCOF1 MTA2 PRRC2A SND1 MTHFD1 YARS1
YEATS2 SHROOM3 TSR1 MED8 ASCC1 UBAP2L CHAMP1 LARP1 HSPA8 ACTL6A POLR1A SPTBN1 PARP1 NUMA1 KIAA0408 DDB1 CSNK2A1 LGR6 MICAL2 SFPQ SHCBP1 PCBP1 PABPC3 H4C5 UNC45A
RPL13 RPS4X TUBA1B GAPDH HSPA9 RPS14 RBBP7 MKI67 SYNCRIP PABPC4 CDK12 LMNA RUVBL2 HSP90AB1 TOX4 AHNAK2 MED27 GON4L PHF8 HNRNPA1L2 ZMYND8 ASCC3 RPS15 PML ILF2
HNRNPA3 INTS3 RECQL ARHGEF2 ARFGAP2 TPX2 UBP1 RPS3 ACTB CPS1 TUBB4B RPS6KC1 FGG ASH2L DCD TUBB1 RPS7 RAVER1 RBBP4 HSPB1 RFC4 SSRP1 HSPA1A CALML5 POLR2A
HNRNPA1 NOLC1 ZNF592 SF3A1 HDAC2 CDC73 ATRNL1 UBN2 MYO1D SLTM LCN2 SRRM2 CDKN2AIP BCAS2 ZMYM6 INTS1 CCT4 MAD1L1 CAPG DDX52 YWHAZ CNOT3 CCP110 ZNF148 SNRNP70
PRPF19 TKT ELF2 KIF23 CCNK HNRNPU TRIP13 CDC5L KDM1A UBQLN1 PASK TSPYL2 RIF1 POLR2C COIL H2AC15 TUBB SP2 SPTAN1 NOP56 CSTA FLNA MTHFS ZNF223 GDI1
SYMPK UBA1 EEF1A1 GTF2I RPS24 MED12 THAP5 GNL3 TPM3 IFT80 SCYL2 DNAJC9 EXOSC9 JMJD1C NISCH TUBB3 CDC42EP4 SMARCC2 LMO7 ALDH18A1 MFAP1 TRA2A KIF22 FCHSD1 TARDBP
CEP55 SACS XRCC6 MED13 KLF5 RARS1 AHNAK SF3B2 XRCC5 MATR3 HSPA5 FGB ZNF687 RPS11 RFX5 UBC NOP9 MED23 HNRNPM CNOT2 ACTC1 MYO6 CSTF2T MED11 EFTUD2
GANAB UGT3A1 LCP1 CUX1 MED12L TOP2A RBM39 PPP1R10 RPS17 ATXN2L TUBA3C CDK13 ACTR5 MTDH ANXA5 NR4A1 ANKRD26 MED17 ENO3 S100A9 CCDC170 PARN YBX1 TAF4 CTBP2
FIP1L1 RCOR1 ANXA2 ASF1A RANGAP1 MSH2 EPRS1 MTREX

Gene set: BL1868 (TRIP4)
